GOBP_NEGATIVE_REGULATION_OF_CELL_JUNCTION_ASSEMBLY
Mus musculus, MSigDB 2026.2.Mm, GO biological process

negative regulation of cell junction assembly

Exact source: GO:1901889

Members (43):
Ace, Acvrl1, Apod, App, Arhgap6, Capn2, Cbln1, Clasp2, Clstn3, Coro1c, Cul5, Dkk1, Dlc1, Dmtn, Dusp22, Epha7, Fam107a, Gsk3b, Ikbkb, Il1b, Itgb1bp1, Lrp1, Mdga1, Mmp14, Negr1,
Phldb2, Pten, Ptk2, Ptpn13, Rab40c, Rcc2, Rhoa, Rnf7, Rnf7l, Robo1, Rock1, Rock2, Rps6, Slit1, Src, Tlr2, Tnf, Wnt5a
